Gene set: Fibroblast Kidney CL:0000057
Species: Mus musculus
Database: Enrichr library Tabula Muris
Set type: marker genes of a cell type
Resource: https://tabula-muris.ds.czbiohub.org/

Genes (85):
- Abca6 (ATP-binding cassette, sub-family A member 6)
- Abi3bp (ABI family member 3 binding protein)
- Adam23 (a disintegrin and metallopeptidase domain 23)
- Adamts2 (ADAM metallopeptidase with thrombospondin type 1 motif 2)
- Adamts5 (ADAM metallopeptidase with thrombospondin type 1 motif 5)
- Adcyap1r1 (adenylate cyclase activating polypeptide 1 receptor 1)
- Aldh1a3 (aldehyde dehydrogenase family 1, subfamily A3)
- Ano1 (anoctamin 1, calcium activated chloride channel)
- Aoc3 (amine oxidase, copper containing 3)
- Aox1 (aldehyde oxidase 1)
- Arhgap20 (Rho GTPase activating protein 20)
- Avpr1a (arginine vasopressin receptor 1A)
- Bmpr1a (bone morphogenetic protein receptor, type 1A)
- C1qtnf1 (C1q and tumor necrosis factor related protein 1)
- C7 (complement component 7)
- Cadm3 (cell adhesion molecule 3)
- Ccdc8 (coiled-coil domain containing 8)
- Cd7 (CD7 antigen)
- Cep72 (centrosomal protein 72)
- Chpf (chondroitin polymerizing factor)
- Col16a1 (collagen, type XVI, alpha 1)
- Col1a2 (collagen, type I, alpha 2)
- Col5a1 (collagen, type V, alpha 1)
- Col6a3 (collagen, type VI, alpha 3)
- Col6a6 (collagen, type VI, alpha 6)
- Coxfa4l2 (cytochrome c oxidase associated subunit FA4L2)
- Cpxm1 (carboxypeptidase X, M14 family member 1)
- Crispld2 (cysteine-rich secretory protein LCCL domain containing 2)
- Cygb (cytoglobin)
- Ddr2 (discoidin domain receptor family, member 2)
- Dpy19l3 (dpy-19 like C-mannosyltransferase 3)
- Ebf2 (early B cell factor 2)
- Egflam (EGF-like, fibronectin type III and laminin G domains)
- Epdr1 (ependymin related 1)
- Esyt1 (extended synaptotagmin-like protein 1)
- Fgf10 (fibroblast growth factor 10)
- Fhl2 (four and a half LIM domains 2)
- Foxp2 (forkhead box P2)
- Fst (follistatin)
- Fxyd1 (FXYD domain-containing ion transport regulator 1)
- Gdf10 (growth differentiation factor 10)
- Ggt5 (gamma-glutamyltransferase 5)
- Gli3 (GLI-Kruppel family member GLI3)
- Gpc6 (glypican 6)
- Gpr153 (G protein-coupled receptor 153)
- Gpr174 (G protein-coupled receptor 174)
- Gucy1a2 (guanylate cyclase 1, soluble, alpha 2)
- Hoxc8 (homeobox C8)
- Hoxc9 (homeobox C9)
- Hsh2d (hematopoietic SH2 domain containing)
- Lama2 (laminin, alpha 2)
- Lamc3 (laminin gamma 3)
- Lmod1 (leiomodin 1 (smooth muscle))
- Loxl1 (lysyl oxidase-like 1)
- Loxl2 (lysyl oxidase-like 2)
- Lrrc61 (leucine rich repeat containing 61)
- Lrrn1 (leucine rich repeat protein 1, neuronal)
- Meis1 (Meis homeobox 1)
- Mrc2 (mannose receptor, C type 2)
- Mrgprf (MAS-related GPR, member F)
- Nfatc4 (nuclear factor of activated T cells, cytoplasmic, calcineurin dependent 4)
- Notch3 (notch 3)
- Parm1 (prostate androgen-regulated mucin-like protein 1)
- Pcdh18 (protocadherin 18)
- Pde3a (phosphodiesterase 3A, cGMP inhibited)
- Pde8b (phosphodiesterase 8B)
- Pdgfrb (platelet derived growth factor receptor, beta polypeptide)
- Plce1 (phospholipase C, epsilon 1)
- Ppbp (pro-platelet basic protein)
- Prrx1 (paired related homeobox 1)
- Rasgrp2 (RAS, guanyl releasing protein 2)
- Rasl11a (RAS-like, family 11, member A)
- Rbms3 (RNA binding motif, single stranded interacting protein)
- Rerg (RAS-like, estrogen-regulated, growth-inhibitor)
- Robo2 (roundabout guidance receptor 2)
- Rspo3 (R-spondin 3)
- Scn7a (sodium channel, voltage-gated, type VII, alpha)
- Spib (Spi-B transcription factor (Spi-1/PU.1 related))
- Spon1 (spondin 1, (f-spondin) extracellular matrix protein)
- Ssrp1 (structure specific recognition protein 1)
- Svep1 (sushi, von Willebrand factor type A, EGF and pentraxin domain containing 1)
- Tmem154 (transmembrane protein 154)
- Treml2 (triggering receptor expressed on myeloid cells-like 2)
- Wdr86 (WD repeat domain 86)
- Wt1 (WT1 transcription factor)
